# Histamine-gated chloride channel subunits (HIS-CL)

Organism: Drosophila melanogaster
Source: FlyBase gene groups

Members (2):
- HisCl1 (Histamine-gated chloride channel subunit 1)
- ort (ora transientless)

Identifier: FBgg0000563
Parent terms: subgroup of Ligand-gated chloride channel subunits (LGCC)
